Organism: Saccharomyces cerevisiae S288C
Source: Saccharomyces Genome Database phenotype annotations

Genes whose perturbation gives this phenotype (1):
- DLS1 (Dls1p): null, large-scale survey PMID:10407277

Phenotype: resistance to chemicals: decreased (2,2'-bipyridine)
Parent terms: is a resistance to chemicals: decreased
